Organism: Homo sapiens
Source: DisGeNET, all sources
Class: Neoplastic Process

Score below 0.1, mostly text-mined (30):
- NCAM1 (neural cell adhesion molecule 1)
- IFNG (interferon gamma)
- ABCB1 (ATP binding cassette subfamily B member 1)
- GLIS2 (GLIS family zinc finger 2)
- CDK9 (cyclin dependent kinase 9)
- CDKN2A (cyclin dependent kinase inhibitor 2A)
- CCR5 (C-C motif chemokine receptor 5)
- FCGR3A (Fc gamma receptor IIIa)
- FCGR3B (Fc gamma receptor IIIb)
- GZMB (granzyme B)
- IL2 (interleukin 2)
- IL10 (interleukin 10)
- IL15 (interleukin 15)
- KLRB1 (killer cell lectin like receptor B1)
- MSX1 (msh homeobox 1)
- MYC (MYC proto-oncogene, bHLH transcription factor)
- ABCB4 (ATP binding cassette subfamily B member 4)
- SOAT1 (sterol O-acyltransferase 1)
- STAT3 (signal transducer and activator of transcription 3)
- STAT5B (signal transducer and activator of transcription 5B)
- TRBV20OR9-2 (T cell receptor beta variable 20/OR9-2 (non-functional))
- TP53 (tumor protein p53)
- UGCG (UDP-glucose ceramide glucosyltransferase)
- KMT2D (lysine methyltransferase 2D)
- GNLY (granulysin)
- TBC1D9 (TBC1 domain family member 9)
- B3GAT1 (beta-1,3-glucuronyltransferase 1)
- CCDC22 (CCC complex scaffolding subunit CCDC22)
- HACE1 (HECT domain and ankyrin repeat containing E3 ubiquitin protein ligase 1)
- ASRGL1 (asparaginase and isoaspartyl peptidase 1)

Disease: Aggressive natural killer-cell leukemia
UMLS: C1292777
